Phoradendron leucarpum subsp. tomentosum: curated Gene Ontology annotations
Source: UniProt-GOA
Evidence codes: EXP inferred from experiment

extracellular region (cellular component, GO:0005576)
- P01539 (Phoratoxin): located in, EXP PMID:4415051
